GO term: rRNA binding
Species: Candida albicans SC5314
Database: Gene Ontology annotations
Description: Binding to a ribosomal RNA.
Identifier: GO:0019843
Parent terms: is a RNA binding
Child terms with annotated genes: 5S rRNA binding (3); rRNA primary transcript binding (1); large ribosomal subunit rRNA binding (5); small ribosomal subunit rRNA binding (3)
Aspect: molecular function
Evidence codes: IBA biological aspect of ancestor; IEA electronic annotation

Genes annotated directly (3):
- RPS9B (40S ribosomal protein uS4): enables, IEA; IBA
- CAALFM_C201030WA (mitochondrial 54S ribosomal protein uL16m): enables, IEA; IBA
- CAALFM_CR04140WA (mitochondrial 37S ribosomal protein uS4m): enables, IEA; IBA

Genes annotated directly: enables, IEA (8):
CAALFM_CR00460CA, CSI2, IMP4, MRP17, MRPL6, RPF1, RPL25, RPL9B

Genes annotated directly: enables, IBA (8):
RPF2, SSF1, CAALFM_CR06840WA, NOP6, RPS5, CAALFM_C505250CA, NEP1, CAALFM_C107950CA

Further genes annotated to more specific terms (11):
- CAALFM_C104370CA (mitochondrial 37S ribosomal protein bS18m)
- CAALFM_C205750WA (uncharacterized protein)
- CAALFM_C500130CA (mitochondrial 54S ribosomal protein uL14m)
- CAALFM_CR02420WA (rRNA-binding ribosome biosynthesis protein)
- MRPL19 (mitochondrial 54S ribosomal protein uL11m)
- PZF1 (Pzf1p)
- RMP1 (Rmp1p)
- RPL12 (60S ribosomal protein uL11)
- RPL23A (60S ribosomal protein uL14)
- RPL5 (60S ribosomal protein uL18)
- RPP0 (60S ribosomal protein uL10)
